colonic adenocarcinoma cell
Homo sapiens, Harmonizome dataset TISSUES Curated Tissue Protein Expression Evidence Scores

A cell of an adenocarcinoma of the colon is a malignant neoplastic epithelial lesion, arising from the colonic mucosa. (BRENDA Tissue and Enzyme Source Ontology, BTO_0000032)

Set type: tissue
Association: protein-tissue associations by integrating evidence from manual literature curation
Measurement: association by literature curation

Genes (79):
- PYGB (glycogen phosphorylase B)
- CDC20 (cell division cycle 20)
- CEACAM1 (CEA cell adhesion molecule 1)
- DEAF1 (DEAF1 transcription factor)
- PGK1 (phosphoglycerate kinase 1)
- MRPL49 (mitochondrial ribosomal protein L49)
- WWOX (WW domain containing oxidoreductase)
- SRSF1 (serine and arginine rich splicing factor 1)
- RNGTT (RNA guanylyltransferase and 5'-phosphatase)
- CTNNB1 (catenin beta 1)
- PEDS1-UBE2V1 (PEDS1-UBE2V1 readthrough)
- IGF2BP2 (insulin like growth factor 2 mRNA binding protein 2)
- SRP14 (signal recognition particle 14)
- RPS8 (ribosomal protein S8)
- TYMS (thymidylate synthetase)
- RPS20 (ribosomal protein S20)
- SULT1A1 (sulfotransferase family 1A member 1)
- NOS2 (nitric oxide synthase 2)
- KIF18A (kinesin family member 18A)
- BTF3 (basic transcription factor 3)
- UBE2S (ubiquitin conjugating enzyme E2 S)
- RPS15A (ribosomal protein S15a)
- CLDN7 (claudin 7)
- RPL3 (ribosomal protein L3)
- EREG (epiregulin)
- B3GALT5 (beta-1,3-galactosyltransferase 5)
- PTOV1 (PTOV1 extended AT-hook containing adaptor protein)
- IQCB1 (IQ motif containing B1)
- NOTUM (notum, palmitoleoyl-protein carboxylesterase)
- ASMTL (acetylserotonin O-methyltransferase like)
- RPS3 (ribosomal protein S3)
- RPS6 (ribosomal protein S6)
- TUBB (tubulin beta class I)
- NOXA1 (NADPH oxidase activator 1)
- NCF2 (neutrophil cytosolic factor 2)
- RPS29 (ribosomal protein S29)
- ATIC (5-aminoimidazole-4-carboxamide ribonucleotide formyltransferase/IMP cyclohydrolase)
- SMAD2 (SMAD family member 2)
- SLC25A3 (solute carrier family 25 member 3)
- TGM2 (transglutaminase 2)
- GAPDH (glyceraldehyde-3-phosphate dehydrogenase)
- ANXA13 (annexin A13)
- GOLGA2 (golgin A2)
- RPL13 (ribosomal protein L13)
- SLC11A2 (solute carrier family 11 member 2)
- FOXH1 (forkhead box H1)
- RPL9 (ribosomal protein L9)
- ITPA (inosine triphosphatase)
- CLIC5 (CLIC family member 5)
- PEX19 (peroxisomal biogenesis factor 19)
- PEDS1 (plasmanylethanolamine desaturase 1)
- CARS2 (cysteinyl-tRNA synthetase 2, mitochondrial)
- NIP7 (nucleolar pre-rRNA processing protein NIP7)
- ABCB5 (ATP binding cassette subfamily B member 5)
- CAD (carbamoyl-phosphate synthetase 2, aspartate transcarbamylase, and dihydroorotase)
- CDK5RAP3 (CDK5 regulatory subunit associated protein 3)
- CAMLG (calcium modulating ligand)
- GTF2I (general transcription factor IIi)
- MYO10 (myosin X)
- SUMO1 (small ubiquitin like modifier 1)
- ADGRE5 (adhesion G protein-coupled receptor E5)
- ANXA2 (annexin A2)
- NR4A1 (nuclear receptor subfamily 4 group A member 1)
- RUVBL1 (RuvB like AAA ATPase 1)
- UMPS (uridine monophosphate synthetase)
- FTH1 (ferritin heavy chain 1)
- RAN (RAN, member RAS oncogene family)
- CD44 (CD44 molecule (IN blood group))
- ABCE1 (ATP binding cassette subfamily E member 1)
- ASPM (assembly factor for spindle microtubules)
- B3GALT1 (beta-1,3-galactosyltransferase 1)
- ANXA7 (annexin A7)
- EIF6 (eukaryotic translation initiation factor 6)
- NDUFB9 (NADH:ubiquinone oxidoreductase subunit B9)
- ZG16 (zymogen granule protein 16)
- RAP1B (RAP1B, member of RAS oncogene family)
- DDOST (dolichyl-diphosphooligosaccharide--protein glycosyltransferase non-catalytic subunit)
- CDH17 (cadherin 17)
- ALAS1 (5'-aminolevulinate synthase 1)
